Gene set: MP:0008880 lacrimal gland inflammation
Species: Mus musculus
Database: Enrichr library MGI Mammalian Phenotype 2017
Set type: genes associated with a phenotype

Genes (12):
Aire, Ccr7, Cyp19a1, Fas, Il2, Il2ra, Il4, Map3k14, Nfkbiz, Id3, Thbs1, Xcl1
